Organism: Homo sapiens
Source: Harmonizome dataset GO Biological Process Annotations 2023
Set type: biological process
Association: gene-biological process associations from curated gene annotations
Measurement: association by literature curation

Genes (62):
AKT1, BCL2, BMF, CPTP, CTSA, DAP, DAPL1, EIF4E, EIF4G1, EIF4G2, EIF4G3, FOXK1, FOXK2, GOLGA2, HGF, IL10, IL10RA, KDM4A, KIF25, KLHL22, LEP, LEPR, LRRK2, LZTS1, MAGEA3,
MCL1, MET, MLST8, MTMR8, MTMR9, MTOR, NRBP2, NUPR1, PIK3CA, PINK1, PTPN22, QSOX1, RASIP1, RPTOR, RRAGA, RRAGB, RRAGC, RRAGD, RUBCN, SIRT2, SMCR8, SNCA, SNRNP70, STAT3, STK38L,
TAB2, TAB3, TBC1D14, TLK2, TREM2, TRIM27, TSC1, USP36, VHL, WASHC1, WDR6, ZKSCAN3

Gene list: negative regulation of autophagy
Any process that stops, prevents, or reduces the frequency, rate or extent of autophagy. Autophagy is the process in which cells digest parts of their own cytoplasm. (Gene Ontology, GO_0010507)
Link: http://amigo.geneontology.org/amigo/term/GO_0010507
